Gene-disease associations from all sources, text mining included, DisGeNET
Organism: Homo sapiens
Each line gives the genes, then the name.

CD274 -> Unresectable Renal Cell Carcinoma
FUS, ADAM17 -> Unresectable Soft Tissue Sarcoma
CD274 -> Unresectable Urothelial Carcinoma
NR3C1, NBEAL2 -> Unrest
APOE, NFASC -> Unspecified idiopathic peripheral neuropathy
CD4 -> Unspecified infective arthritis involving forearm
CD4 -> Unspecified infective arthritis involving hand
CD4 -> Unspecified infective arthritis involving lower leg
CD4 -> Unspecified infective arthritis involving upper arm
CD4 -> Unspecified infective arthritis, ankle and foot
CD4 -> Unspecified infective arthritis, pelvic region and thigh
PACS2 -> Unspecified neurodevelopmental disorder
TGFB2, FGF2, GALK1, GALT, CFI -> Unspecified secondary cataract
PON1 -> Unwell
EDNRA -> Upper Airway Resistance Sleep Apnea Syndrome
F2, F5 -> Upper Extremity Deep Vein Thrombosis, Primary
EZH2 -> Upper Extremity Deformities, Congenital
CD38, IL1B -> Upper abdominal pain
IL6 -> Upper back pain
GBA2 -> Upper limb dysmetria
KMT2B -> Upper limb muscle hypertrophy
SALL4 -> Upper limb muscle hypoplasia
CDH11 -> Upper limb peromelia
TFAP2A -> Upper lip pit
CCR5, CXCL8, CXCR1 -> Upper urinary tract infection
ALRH -> Upper-airway cough syndrome
RAC2 -> Urachal Cyst
SMUG1 -> Urachal abscess
BRAF, KRAS -> Urachal adenocarcinoma
SMUG1 -> Urachal remnant
EPO -> Uremic anemia
AGTR1, ANGPT2, VPS51, TNF, MIR370 -> Uremic encephalopathy
CNR1, OPRK1 -> Uremic pruritus
FGFR3, MSH6, MSH2, TP53, LOC110806263 -> Ureter Carcinoma
CHGA -> Ureter Small Cell Carcinoma
PALB2 -> Ureter duplex
AHR, CCND1, MLH1, MSH2 -> Ureteral Neoplasms
KIF14 -> Ureteral hypoplasia
NCAM1 -> Ureteric polyp
LCN2, CSTB, NOS3 -> Ureterolithiasis
